mitochondrial RNA surveillance
Gallus gallus, Gene Ontology annotations

The set of processes involved in identifying and degrading defective or aberrant RNAs that takes place in the mitochondrion.

Identifier: GO:2000827
Synonyms: aberrant RNA catabolic process in mitochondria; aberrant RNA catabolic process in mitochondrion; RNA quality control in mitochondria; RNA quality control in mitochondrion; RNA surveillance in mitochondria
Parent terms: is a mitochondrial RNA catabolic process; is a cytoplasmic RNA surveillance
Child terms with annotated genes: mitochondrial ncRNA surveillance (1); mitochondrial mRNA surveillance (1)
Aspect: biological process
Evidence codes: IEA electronic annotation; ISS sequence or structural similarity

Genes annotated directly (2):
- SUPV3L1 (Suv3 like RNA helicase): involved in, IEA; ISS
- REXO2 (RNA exonuclease 2): involved in, IEA
